# increased placenta weight

Organism: Mus musculus (genes given as human orthologs)
Source: Harmonizome dataset MPO Gene-Phenotype Associations
Set type: phenotype
Association: gene-phenotype associations from phenotyping studies of knockout mice
Measurement: association by various assays depending on phenotype

increase in the weight of the organ of metabolic interchange between fetus and mother (Mammalian Phenotype Ontology, MP_0004920)

Genes (11):
CDKN1C, ESX1, GHR, GPC3, H19, IGF2, IGF2R, NRK, PHLDA2, PLAC1, RTL1

Link: http://www.informatics.jax.org/searches/Phat.cgi?id=MP:0004920
